Organism: Mus musculus
Source: MSigDB 2026.2.Mm, Mammalian Phenotype Ontology

Members (146):
- 1700016L21Rik (RIKEN cDNA 1700016L21 gene)
- Abcg1 (ATP binding cassette subfamily G member 1)
- Ada (adenosine deaminase)
- Ahr (aryl-hydrocarbon receptor)
- Aire (autoimmune regulator)
- Arhgef1 (Rho guanine nucleotide exchange factor 1)
- Arpc1b (actin related protein 2/3 complex, subunit 1B)
- Azi2 (5-azacytidine induced gene 2)
- Bach2 (BTB and CNC homology, basic leucine zipper transcription factor 2)
- Batf3 (basic leucine zipper transcription factor, ATF-like 3)
- Bcl11a (BCL11 transcription factor A)
- Bcl3 (B cell leukemia/lymphoma 3)
- Camp (cathelicidin antimicrobial peptide)
- Ccl2 (C-C motif chemokine ligand 2)
- Ccr2 (C-C motif chemokine receptor 2)
- Ccr6 (C-C motif chemokine receptor 6)
- Ccr7 (C-C motif chemokine receptor 7)
- Cd207 (CD207 antigen)
- Cd302 (CD302 antigen)
- Cd83 (CD83 antigen)
- Chd9 (chromodomain helicase DNA binding protein 9)
- Ciita (class II transactivator)
- Clec4a2 (C-type lectin domain family 4, member a2)
- Clec4d (C-type lectin domain family 4, member d)
- Clec4e (C-type lectin domain family 4, member e)
- Col10a1 (collagen, type X, alpha 1)
- Csf1 (colony stimulating factor 1 (macrophage))
- Csf1r (colony stimulating factor 1 receptor)
- Cx3cr1 (C-X3-C motif chemokine receptor 1)
- Cxcr2 (C-X-C motif chemokine receptor 2)
- Cyp19a1 (cytochrome P450, family 19, subfamily a, polypeptide 1)
- Dph6 (diphthamine biosynthesis 6)
- Duoxa2 (dual oxidase maturation factor 2)
- F2rl1 (F2R like trypsin receptor 1)
- Fcer1g (Fc receptor, IgE, high affinity I, gamma polypeptide)
- Fcgr1 (Fc receptor, IgG, high affinity I)
- Fgl2 (fibrinogen-like protein 2)
- Flt3 (FMS-like tyrosine kinase 3)
- Flt3l (FMS-like tyrosine kinase 3 ligand)
- Foxp3 (forkhead box P3)
- Fpr2 (formyl peptide receptor 2)
- Ftx (Ftx transcript, Xist regulator, non-protein coding)
- Gmds (GDP-mannose 4, 6-dehydratase)
- Gpa33 (glycoprotein A33 transmembrane)
- Gpr183 (G protein-coupled receptor 183)
- Gramd4 (GRAM domain containing 4)
- Hbs1l (Hbs1-like (S. cerevisiae))
- Hpse (heparanase)
- Ifih1 (interferon induced with helicase C domain 1)
- Ighg2c (immunoglobulin heavy constant gamma 2C)
- Ighm (immunoglobulin heavy constant mu)
- Ikzf1 (IKAROS family zinc finger 1)
- Il10 (interleukin 10)
- Il13 (interleukin 13)
- Il15 (interleukin 15)
- Il18 (interleukin 18)
- Il1rn (interleukin 1 receptor antagonist)
- Il2rg (interleukin 2 receptor, gamma chain)
- Il34 (interleukin 34)
- Il36g (interleukin 36G)
- Il4 (interleukin 4)
- Inpp5d (inositol polyphosphate-5-phosphatase D)
- Irf4 (interferon regulatory factor 4)
- Itgam (integrin alpha M)
- Itgax (integrin alpha X)
- Itgb2 (integrin beta 2)
- Itgb6 (integrin beta 6)
- Jak3 (Janus kinase 3)
- Klra17 (killer cell lectin-like receptor, subfamily A, member 17)
- Lair1 (leukocyte-associated Ig-like receptor 1)
- Lgr5 (leucine rich repeat containing G protein coupled receptor 5)
- Lmbr1l (limb region 1 like)
- Lyn (Lyn proto-oncogene, Src family tyrosine kinase)
- Map3k14 (mitogen-activated protein kinase kinase kinase 14)
- Marchf1 (membrane associated ring-CH-type finger 1)
- Mavs (mitochondrial antiviral signaling protein)
- Mfap2 (microfibrillar-associated protein 2)
- Mgl2 (macrophage galactose N-acetyl-galactosamine specific lectin 2)
- Mir142hg (Mir142 host gene (non-protein coding))
- Mmp9 (matrix metallopeptidase 9)
- Mycl (Mycl proto-oncogene, bHLH transcription factor)
- Myd88 (myeloid differentiation primary response gene 88)
- Nfkb1 (nuclear factor of kappa light polypeptide gene enhancer in B cells 1, p105)
- Nfkb2 (nuclear factor of kappa light polypeptide gene enhancer in B cells 2, p49/p100)
- Nlrp10 (NLR family, pyrin domain containing 10)
- Nlrp1a (NLR family, pyrin domain containing 1A)
- Nub1 (negative regulator of ubiquitin-like proteins 1)
- Oxsr1 (oxidative-stress responsive 1)
- Pclaf (PCNA clamp associated factor)
- Pirb (paired Ig-like receptor B)
- Pla2g2d (phospholipase A2, group IID)
- Plcg2 (phospholipase C, gamma 2)
- Pld4 (phospholipase D family member 4)
- Plet1 (placenta expressed transcript 1)
- Plpp6 (phospholipid phosphatase 6)
- Prkce (protein kinase C, epsilon)
- Prkdc (protein kinase, DNA activated, catalytic polypeptide)
- Ptpn22 (protein tyrosine phosphatase, non-receptor type 22 (lymphoid))
- Ptpn6 (protein tyrosine phosphatase, non-receptor type 6)
- Ptprc (protein tyrosine phosphatase receptor type C)
- Relb (Relb proto-oncogene, NFKB subunit)
- Rfx5 (regulatory factor X, 5 (influences HLA class II expression))
- Rhobtb1 (Rho-related BTB domain containing 1)
- Rras (RAS oncogene related)
- Runx3 (runt related transcription factor 3)
- Setx (senataxin)
- Siglech (sialic acid binding Ig-like lectin H)
- Sik3 (SIK family kinase 3)
- Slamf9 (SLAM family member 9)
- Slc15a3 (solute carrier family 15, member 3)
- Spp1 (secreted phosphoprotein 1)
- Sppl2a (signal peptide peptidase like 2A)
- Stard7 (StAR related lipid transfer domain containing 7)
- Stat2 (signal transducer and activator of transcription 2)
- Stk4 (serine/threonine kinase 4)
- Tarm1 (T cell-interacting, activating receptor on myeloid cells 1)
- Tcf3 (transcription factor 3)
- Tgfb1 (transforming growth factor, beta 1)
- Ticam1 (TIR domain containing adaptor molecule 1)
- Tlr8 (toll-like receptor 8)
- Tmem127 (transmembrane protein 127)
- Tmprss6 (transmembrane serine protease 6)
- Tnf (tumor necrosis factor)
- Tnfaip8l2 (tumor necrosis factor, alpha-induced protein 8-like 2)
- Tnfsf11 (tumor necrosis factor (ligand) superfamily, member 11)
- Tnfsf15 (tumor necrosis factor (ligand) superfamily, member 15)
- Tnip1 (TNFAIP3 interacting protein 1)
- Traf3ip2 (TRAF3 interacting protein 2)
- Traf6 (TNF receptor-associated factor 6)
- Trappc9 (trafficking protein particle complex 9)
- Trpm4 (transient receptor potential cation channel, subfamily M, member 4)
- Ttc7 (tetratricopeptide repeat domain 7)
- Tyk2 (tyrosine kinase 2)
- Tyrobp (TYRO protein tyrosine kinase binding protein)
- Uaca (uveal autoantigen with coiled-coil domains and ankyrin repeats)
- Unc93b1 (unc-93 homolog B1, TLR signaling regulator)
- Vdr (vitamin D (1,25-dihydroxyvitamin D3) receptor)
- Vps13a (vacuolar protein sorting 13A)
- Was (Wiskott-Aldrich syndrome)
- Wbp1l (WW domain binding protein 1 like)
- Wdfy4 (WD repeat and FYVE domain containing 4)
- Xcl1 (chemokine (C motif) ligand 1)
- Xcr1 (chemokine (C motif) receptor 1)
- Xrcc5 (X-ray repair complementing 5)
- Zbtb46 (zinc finger and BTB domain containing 46)
- Zdhhc2 (zinc finger, DHHC domain containing 2)

Gene set: MP_ABNORMAL_DENDRITIC_CELL_MORPHOLOGY
any structural anomaly of a cell of hematopoietic origin, typically resident in particular tissues, specialized in the uptake, processing, and transport of antigens to lymph nodes for the purpose of stimulating an immune response via T cell activation
Exact source: MP:0005461
